microRNA set: GO0042693 muscle cell fate commitment
Species: Homo sapiens
Database: miEAA, miRWalk GO mature

microRNAs (12):
hsa-miR-1180-3p, hsa-miR-125b-5p, hsa-miR-148b-3p, hsa-miR-26b-5p, hsa-miR-324-5p, hsa-miR-326, hsa-miR-331-3p, hsa-miR-335-5p, hsa-miR-338-3p, hsa-miR-484, hsa-miR-744-5p, hsa-miR-9-5p
